abnormal cortical polarity patch dynamics during mating
Schizosaccharomyces pombe, PomBase single-locus phenotype annotations

A cellular process phenotype in which assembly, exploratory movement, or disassembly of the Cdc42-containing cortical polarity patch is abnormal during mating.

Identifier: FYPO:0007682
Synonyms: abnormal cortical polarity patch dynamics during conjugation with cellular fusion; altered cortical polarity patch dynamics during mating
Parent terms: is a abnormal mating

Genes whose perturbation gives this phenotype (1):
- rga3 (Rho-type GTPase-activating protein Rga3): rga3delta (deletion, microscopy) PMID:30279276
